Gene list: PMC6824249-supp Mcs.A004580 Supplemental Tables.docx-0-AKT2 AKT2
Species: Homo sapiens
Database: Enrichr library Rummagene kinases
Study: PMC6824249
Set type: gene sets mined from supplementary tables of open-access papers
Resource: https://rummagene.com/

Genes (64):
ARAF ASH2L AURKA BCL2 BCORL1 BTG1 CBL CD79A CDK6 CEBPA CREBBP CUL3 DDX3X DOT1L EGFR EPHA3 ERBB4 ESR2 FANCA FAT3 FGF4 FLCN FOXP1 GATA2 GNAS
H3-3A H3-5 HMGA2 ID3 IKZF1 IPMK KAT6A KLF4 LEF1 MAP2K2 MAPK1 MRE11 NBN NFE2L2 NPM1 NUP93 PAX3 PDGFRA PIK3R1 POLQ PREX2 PTCH1 PTPRD RAD51C RBM10
RIT1 RRAS SDHD SLIT2 SMARCB1 SOS2 SPRY1 STAG2 SYNE1 TOP1 TSC2 U2AF1 WRN ZFHX3
